# maintenance of presynaptic active zone structure (GO:0048790)

Organism: Drosophila melanogaster
Source: FlyEnrichr library GO Biological Process 2018
Set type: genes annotated to a Gene Ontology biological process

Genes (9):
- Rab3 (Rab3)
- brp (bruchpilot)
- Ten-m (Tenascin major)
- Nlg2 (Neuroligin 2)
- Ten-a (Tenascin accessory)
- RhoGAP100F (Rho GTPase activating protein at 100F)
- alpha-Spec (alpha Spectrin)
- Synj (Synaptojanin)
- beta-Spec (beta Spectrin)
